negative regulation of anoikis
Rattus norvegicus, Gene Ontology annotations

Any process that stops, prevents or reduces the frequency, rate or extent of anoikis.

Identifier: GO:2000811
Synonyms: negative regulation of detachment induced cell death; negative regulation of suspension induced apoptosis
Parent terms: is a negative regulation of apoptotic process; is a regulation of anoikis
Regulates: negatively regulates anoikis
Aspect: biological process
Evidence codes: IEA electronic annotation; ISO sequence orthology

Genes annotated directly (3):
- Itga5 (integrin subunit alpha 5): involved in, IEA; ISO
- Notch1 (notch receptor 1): involved in, IEA; ISO
- Pik3ca (phosphatidylinositol-4,5-bisphosphate 3-kinase, catalytic subunit alpha): involved in, IEA; ISO

Genes annotated directly: involved in, ISO (11):
- Bcl2 (BCL2, apoptosis regulator)
- Bcl2l1 (Bcl2-like 1)
- Cav1 (caveolin 1)
- Itgb1 (integrin subunit beta 1)
- Mcl1 (MCL1 apoptosis regulator, BCL2 family member)
- Ntrk2 (neurotrophic receptor tyrosine kinase 2)
- Ptk2 (protein tyrosine kinase 2)
- Ptrh2 (peptidyl-tRNA hydrolase 2)
- Snai2 (snail family transcriptional repressor 2)
- Src (SRC proto-oncogene, non-receptor tyrosine kinase)
- Tle1 (TLE family member 1, transcriptional corepressor)
